Organism: Sus scrofa
Source: Gene Ontology annotations
Aspect: molecular function
Evidence codes: IBA biological aspect of ancestor; IEA electronic annotation

Genes annotated directly (5):
- IL1R1: enables, IEA; IBA
- IL1R2: enables, IEA; IBA
- IL1RAP: enables, IEA
- IL33R: enables, IEA
- IL36R: enables, IEA

Further genes annotated to more specific terms (1):
IL1RAPL2

GO term: interleukin-1 receptor activity
Combining with interleukin-1 to initiate a change in cell activity. Interleukin-1 is produced mainly by activated macrophages and is involved in the inflammatory response.
Identifier: GO:0004908
Synonyms: IL-1 receptor activity; IL-1R
Parent terms: is a cytokine receptor activity
Child terms with annotated genes: interleukin-1, type I, activating receptor activity (2); interleukin-1, type II, blocking receptor activity (2)
